Organism: Xenopus tropicalis
Source: Gene Ontology annotations
Aspect: biological process
Evidence codes: IBA biological aspect of ancestor; IEA electronic annotation

Genes annotated directly (2):
- ubap1 (ubiquitin associated protein 1): acts upstream of or within, IEA | involved in, IBA
- ubap1l (ubiquitin associated protein 1 like): acts upstream of or within, IEA | involved in, IBA

Genes annotated directly: involved in, IBA (5):
vps4b, vps37a, vps37d, vps4a, vps37b

Further genes annotated to more specific terms (6):
- ptpn23 (protein tyrosine phosphatase, non-receptor type 23)
- snf8 (SNF8, ESCRT-II complex subunit)
- stam (signal transducing adaptor molecule)
- vps25 (vacuolar protein sorting 25 homolog)
- vps28 (vacuolar protein sorting 28 homolog)
- vps36 (vacuolar protein sorting 36 homolog)

GO term: ubiquitin-dependent protein catabolic process via the multivesicular body sorting pathway
The chemical reactions and pathways resulting in the breakdown of a protein or peptide covalently tagged with ubiquitin, via the multivesicular body (MVB) sorting pathway; ubiquitin-tagged proteins are sorted into MVBs, and delivered to a lysosome/vacuole for degradation.
Identifier: GO:0043162
Synonyms: ubiquitin-dependent protein breakdown via the multivesicular body pathway; ubiquitin-dependent protein catabolic process via the MVB pathway; ubiquitin-dependent protein catabolism via the MVB pathway; ubiquitin-dependent protein degradation via the multivesicular body pathway
Parent terms: is a ubiquitin-dependent protein catabolic process
Child terms with annotated genes: protein transport to vacuole involved in ubiquitin-dependent protein catabolic process via the multivesicular body sorting pathway (6)
